MANSC1 (Homo sapiens): relations recorded in MSigDB transcription factor motif sets

MANSC1 has its expression controlled by LEF1; MYOD1; TCF3.